# raynaud disease

Organism: Homo sapiens
Source: Harmonizome dataset DISEASES Text-mining Gene-Disease Association Evidence Scores
Set type: disease
Association: gene-disease associations from automated text-mining of biomedical literature
Measurement: association by text-mining

OMIM mapping confirmed by DO. [SN]. (Human Disease Ontology, DOID_10300)

Genes (51):
CENPB, HSPA14, SCIN, PTGIR, FPR1, ACP5, EDN1, CALCA, CENPC, DNASE2, VWF, TOP1, PDE5A, SNRNP70, SLC22A6, P2RX3, CENPS, PPBP, GRAP2, HES2, EDNRA, ACE, PCSK7, HSPD1, CXCL1,
SLC7A11, SPAST, RNASE1, RNASEH2A, F8, SERPINC1, TBXAS1, TAC1, CD79A, CTSA, CRP, OR4F29, KLK1, IFNA1, COMP, ALB, PROS1, NPS, POMC, CAST, PPY, MLX, F2R, NGF, BCHE,
NPPA
